Organism: Homo sapiens
Source: TargetScanHuman 8.0
Method: default predictions from seed matches in 3' UTRs; a lower score predicts stronger repression

Cumulative weighted context++ score -0.4 or lower (3):
KCNA3 C11orf87 COXFA4

Score from -0.4 to -0.2 (9):
- B4GALT5 (beta-1,4-galactosyltransferase 5)
- BDNF (brain derived neurotrophic factor)
- DIMT1 (DIM1 rRNA methyltransferase and ribosome maturation factor)
- CAPZB (capping actin protein of muscle Z-line subunit beta)
- SEPHS1 (selenophosphate synthetase 1)
- HIPK2 (homeodomain interacting protein kinase 2)
- CCDC9B (coiled-coil domain containing 9B)
- UBE2N (ubiquitin conjugating enzyme E2 N)
- PPTC7 (protein phosphatase targeting COQ7)

Score weaker than -0.2, or not scored (7):
- CLCN6 (Cl-/H+ antiporter 6)
- CPEB2 (cytoplasmic polyadenylation element binding protein 2)
- KMT2D (lysine methyltransferase 2D)
- MEF2A (myocyte enhancer factor 2A)
- MID1IP1 (MID1 interacting protein 1)
- RAP2B (RAP2B, member of RAS oncogene family)
- SYNGAP1 (synaptic Ras GTPase activating protein 1)

microRNA family: miR-147b (seed UGUGCGG)
Members: hsa-miR-147b GUGUGCGGAAAUGCUUCUGCUA
